sperm fibrous sheath
Macaca mulatta, Gene Ontology annotations

A cytoskeletal structure surrounding the axoneme and outer dense fibers of the sperm flagellum. Consists of two longitudinal columns connected by closely arrayed semicircular ribs that assemble from distal to proximal throughout spermiogenesis. The fibrous sheath probably influences the degree of flexibility, plane of flagellar motion, and the shape of the flagellar beat.

Identifier: GO:0035686
Synonyms: flagellar fibrous sheath; flagellum fibrous sheath
Parent terms: is a cellular anatomical structure; part of sperm flagellum
Aspect: cellular component
Evidence codes: IBA biological aspect of ancestor; IEA electronic annotation

Genes annotated directly (7):
- AKAP3 (A-kinase anchoring protein 3): located in, IEA
- CABYR (calcium binding tyrosine phosphorylation regulated): is active in, IBA | located in, IEA
- TSGA10 (testis specific 10): located in, IEA
- SPA17 (sperm autoantigenic protein 17): is active in, IBA | located in, IEA
- PGK2 (phosphoglycerate kinase 2): is active in, IBA
- FSCB (fibrous sheath CABYR binding protein): is active in, IBA
- AKAP4 (A-kinase anchoring protein 4): is active in, IBA; IEA | located in, IEA
